Organism: Homo sapiens
Source: miEAA, NPInter mature

microRNAs (6):
hsa-miR-185-3p, hsa-miR-223-3p, hsa-miR-31-3p, hsa-miR-331-3p, hsa-miR-421, hsa-miR-744-3p

microRNA set: PDPK1
